positive regulation of arginine biosynthetic process
Saccharomyces cerevisiae S288C, Gene Ontology annotations

Any process that activates or increases the frequency, rate or extent of arginine biosynthetic process.

Identifier: GO:1900080
Synonyms: positive regulation of arginine anabolism; positive regulation of arginine biosynthesis; positive regulation of arginine formation; positive regulation of arginine synthesis; up regulation of arginine anabolism; up regulation of arginine biosynthesis
Parent terms: is a positive regulation of small molecule metabolic process; is a regulation of arginine biosynthetic process; is a positive regulation of amino acid biosynthetic process
Regulates: positively regulates L-arginine biosynthetic process
Aspect: biological process
Evidence codes: IDA direct assay; IMP mutant phenotype

Genes annotated directly (1):
- MCM1 (transcription factor MCM1): involved in, IDA PMID:19233144; IMP PMID:19233144; IMP PMID:8455631
